microRNA set: GO0051247 positive regulation of protein metabolic process
Species: Mus musculus
Database: miEAA, miRWalk GO mature

microRNAs (10):
- mmu-miR-375-3p
- mmu-miR-145a-5p
- mmu-miR-124-3p
- mmu-let-7b-5p
- mmu-miR-1a-3p
- mmu-miR-30e-5p
- mmu-miR-181a-5p
- mmu-miR-362-5p
- mmu-let-7b
- mmu-miR-17-5p
